# Salivary Gland-cd4-positive Helper T Cell

Organism: Homo sapiens
Source: Enrichr library Tabula Sapiens
Set type: marker genes of a cell type
Resource: https://tabula-sapiens-portal.ds.czbiohub.org/

Genes (100):
- B2M (beta-2-microglobulin)
- BTG1 (BTG anti-proliferation factor 1)
- CXCR4 (C-X-C motif chemokine receptor 4)
- EEF1A1 (eukaryotic translation elongation factor 1 alpha 1)
- EEF1B2 (eukaryotic translation elongation factor 1 beta 2)
- EEF1D (eukaryotic translation elongation factor 1 delta)
- EIF1 (eukaryotic translation initiation factor 1)
- FAU (FAU ubiquitin like and ribosomal protein S30 fusion)
- FOS (Fos proto-oncogene, AP-1 transcription factor subunit)
- FTH1 (ferritin heavy chain 1)
- FTL (ferritin light chain)
- HTN3 (histatin 3)
- IL7R (interleukin 7 receptor)
- MT-ATP6 (mitochondrially encoded ATP synthase 6)
- MT-CO1 (mitochondrially encoded cytochrome c oxidase I)
- MT-CO2 (mitochondrially encoded cytochrome c oxidase II)
- MT-CO3 (mitochondrially encoded cytochrome c oxidase III)
- MT-CYB (mitochondrially encoded cytochrome b)
- MT-ND1 (mitochondrially encoded NADH dehydrogenase 1)
- MT-ND2 (mitochondrially encoded NADH dehydrogenase 2)
- MT-ND3 (mitochondrially encoded NADH dehydrogenase 3)
- MT-ND4 (mitochondrially encoded NADH dehydrogenase 4)
- NACA (nascent polypeptide associated complex subunit alpha)
- PABPC1 (poly(A) binding protein cytoplasmic 1)
- PTMA (prothymosin alpha)
- RACK1 (receptor for activated C kinase 1)
- RPL10A (ribosomal protein L10a)
- RPL11 (ribosomal protein L11)
- RPL12 (ribosomal protein L12)
- RPL13A (ribosomal protein L13a)
- RPL14 (ribosomal protein L14)
- RPL15 (ribosomal protein L15)
- RPL18 (ribosomal protein L18)
- RPL18A (ribosomal protein L18a)
- RPL19 (ribosomal protein L19)
- RPL21 (ribosomal protein L21)
- RPL22 (ribosomal protein L22)
- RPL23A (ribosomal protein L23a)
- RPL26 (ribosomal protein L26)
- RPL27 (ribosomal protein L27)
- RPL27A (ribosomal protein L27a)
- RPL28 (ribosomal protein L28)
- RPL29 (ribosomal protein L29)
- RPL3 (ribosomal protein L3)
- RPL30 (ribosomal protein L30)
- RPL31 (ribosomal protein L31)
- RPL32 (ribosomal protein L32)
- RPL34 (ribosomal protein L34)
- RPL35 (ribosomal protein L35)
- RPL35A (ribosomal protein L35a)
- RPL36 (ribosomal protein L36)
- RPL37 (ribosomal protein L37)
- RPL37A (ribosomal protein L37a)
- RPL38 (ribosomal protein L38)
- RPL39 (ribosomal protein L39)
- RPL4 (ribosomal protein L4)
- RPL41 (ribosomal protein L41)
- RPL5 (ribosomal protein L5)
- RPL6 (ribosomal protein L6)
- RPL7 (ribosomal protein L7)
- RPL7A (ribosomal protein L7a)
- RPL8 (ribosomal protein L8)
- RPL9 (ribosomal protein L9)
- RPLP0 (ribosomal protein lateral stalk subunit P0)
- RPLP1 (ribosomal protein lateral stalk subunit P1)
- RPLP2 (ribosomal protein lateral stalk subunit P2)
- RPS10 (ribosomal protein S10)
- RPS11 (ribosomal protein S11)
- RPS13 (ribosomal protein S13)
- RPS14 (ribosomal protein S14)
- RPS15 (ribosomal protein S15)
- RPS15A (ribosomal protein S15a)
- RPS16 (ribosomal protein S16)
- RPS18 (ribosomal protein S18)
- RPS19 (ribosomal protein S19)
- RPS2 (ribosomal protein S2)
- RPS20 (ribosomal protein S20)
- RPS21 (ribosomal protein S21)
- RPS23 (ribosomal protein S23)
- RPS24 (ribosomal protein S24)
- RPS25 (ribosomal protein S25)
- RPS27 (ribosomal protein S27)
- RPS27A (ribosomal protein S27a)
- RPS28 (ribosomal protein S28)
- RPS29 (ribosomal protein S29)
- RPS3 (ribosomal protein S3)
- RPS3A (ribosomal protein S3A)
- RPS4X (ribosomal protein S4 X-linked)
- RPS5 (ribosomal protein S5)
- RPS6 (ribosomal protein S6)
- RPS7 (ribosomal protein S7)
- RPS8 (ribosomal protein S8)
- RPS9 (ribosomal protein S9)
- RPSA (ribosomal protein SA)
- TMSB10 (thymosin beta 10)
- TMSB4X (thymosin beta 4 X-linked)
- TPT1 (tumor protein, translationally-controlled 1)
- TXNIP (thioredoxin interacting protein)
- UBA52 (ubiquitin A-52 residue ribosomal protein fusion product 1)
- ZFP36L2 (ZFP36 like 2 zinc finger CCCH-type)
